Disease: Gordon Holmes syndrome
Species: Drosophila melanogaster
Database: Alliance of Genome Resources disease annotations
Description: An inherited metabolic disorder characterized by progressive cognitive decline, dementia, hypogonadotropic hypogonadism, and variable movement disorders resulting from disordered ubiquitination that has material basis in homozygous or compound heterozygous mutation in the RNF216 gene on chromosome 7p22.1.
Identifier: DOID:0111587
Synonyms: CAHH; cerebellar ataxia and hypogonadotropic hypogonadism; cerebellar ataxia-hypogonadism syndrome; deficiency of luteinizing hormone-releasing hormone with ataxia; GDHS; LHRH deficiency and ataxia
Parent terms: is a autosomal recessive disease; is a cerebellar ataxia; is a hypogonadotropic hypogonadism; is a inherited metabolic disorder
Evidence codes: IEA electronic annotation

Associated genes (1):
- sws (swiss cheese): implicated, CEA (sws<1>|M{UAS-hPNPLA6.T629R}unspecified) PMID:31780887; CEA (sws<1>|M{UAS-hPNPLA6.A1029T}unspecified) PMID:31780887 | implicated via orthology, IEA based on PNPLA6 (Hsa)
